# increased susceptibility to Herpesvirales infection

Organism: Mus musculus
Source: Mouse Genome Informatics, Mammalian Phenotype annotations of single-gene genotypes

increase in the likelihood that an organism will develop ill effects from infection with a Herpesvirales virus or from components of or toxins produced by a Herpesvirales virus

Genes whose perturbation gives this phenotype (59):
- Sting1 (stimulator of interferon response cGAMP interactor 1): Sting1<gt>/Sting1<gt> PMID:23989956
- Foxn1 (forkhead box N1): Foxn1<nu>/Foxn1<nu> PMID:1287512; Foxn1<nu>/Foxn1<+> PMID:1287512
- Klra17 (killer cell lectin-like receptor, subfamily A, member 17): Klra17<tm1.1Apma>/Klra17<tm1.1Apma> PMID:19075287
- Atf2 (activating transcription factor 2): Atf2<tm1Glm>/Atf2<tm1Glm> PMID:11157857
- Cxcr2 (C-X-C motif chemokine receptor 2): Cxcr2<tm1Mwm>/Cxcr2<tm1Mwm> PMID:14707102
- Ifnar1 (interferon (alpha and beta) receptor 1): Ifnar1<tm1Agt>/Ifnar1<tm1Agt> PMID:11390995; Ifnar1<m1Btlr>/Ifnar1<m1Btlr>
- Agbl4 (ATP/GTP binding protein-like 4): Agbl4<Tn(pb-Act-RFP)1.080115015-HRAZhu>/Agbl4<Tn(pb-Act-RFP)1.080115015-HRAZhu> PMID:26829768
- Unc93b1 (unc-93 homolog B1, TLR signaling regulator): Unc93b1<3d>/Unc93b1<3d> PMID:16415873
- hvlk: hvlk/hvlk PMID:16688530
- Cd8a (CD8 subunit alpha): Cd8a<m1Btlr>/Cd8a<m1Btlr>
- Prf1 (perforin 1 (pore forming protein)): Prf1<m1Btlr>/Prf1<m1Btlr>
- Trim14 (tripartite motif-containing 14): Trim14<em1Rfw>/Trim14<em1Rfw> PMID:27666593
- mypy: mypy/mypy PMID:16688530
- Gzmm (granzyme M (lymphocyte met-ase 1)): Gzmm<tm1(cre)Mjs>/Gzmm<tm1(cre)Mjs> PMID:16116214
- H2-T23 (histocompatibility 2, T region locus 23): H2-T23<tm1Cant>/H2-T23<tm1Cant> PMID:15098030
- Unc13d (unc-13 homolog D): Unc13d<Jinx>/Unc13d<Jinx> PMID:16688530
- Ifngr1 (interferon gamma receptor 1): Ifngr1<tm1Agt>/Ifngr1<tm1Agt> PMID:11390995
- Zdhhc1 (zinc finger, DHHC domain containing 1): Zdhhc1<tm1Yyiw>/Zdhhc1<tm1Yyiw> PMID:25299331
- Trim41 (tripartite motif-containing 41): Trim41<tm1Caox>/Trim41<tm1Caox> PMID:33640899
- Ifnar2 (interferon (alpha and beta) receptor 2): Ifnar2<m1Btlr>/Ifnar2<m1Btlr>
- Pik3cd (phosphatidylinositol-4,5-bisphosphate 3-kinase catalytic subunit delta): Pik3cd<m2Btlr>/Pik3cd<m2Btlr>
- Rnf144a (ring finger protein 144A): Rnf144a<em1Smoc>/Rnf144a<em1Smoc> PMID:37955227
- Aim2 (absent in melanoma 2): Aim2<Gt(CSG445)Byg>/Aim2<Gt(CSG445)Byg> PMID:20351692
- Agbl5 (ATP/GTP binding protein-like 5): Agbl5<em1Zfa>/Agbl5<em1Zfa> PMID:26829768
- Cxcl10 (C-X-C motif chemokine ligand 10): Cxcl10<tm1Adl>/Cxcl10<tm1Adl> PMID:17296171
- Lyst (lysosomal trafficking regulator): Lyst<bg-Btlr>/Lyst<bg-Btlr>; Lyst<bg-2Btlr>/Lyst<bg-2Btlr>; Lyst<bg-6Btlr>/Lyst<bg-6Btlr>
- Ptprc (protein tyrosine phosphatase receptor type C): Ptprc<m1Smv>/Ptprc<m1Smv> PMID:24068938
- Mbtps1 (membrane-bound transcription factor peptidase, site 1): Mbtps1<wrt>/Mbtps1<wrt>
- Nedd9 (neural precursor cell expressed, developmentally down-regulated gene 9): Nedd9<m1Btlr>/Nedd9<m1Btlr>
- Irf7 (interferon regulatory factor 7): Irf7<tm1Ttg>/Irf7<tm1Ttg> PMID:15800576
- Myd88 (myeloid differentiation primary response gene 88): Myd88<tm1Aki>/Myd88<tm1Aki> PMID:14993594; Myd88<poc>/Myd88<poc> PMID:16832055
- Tyrobp (TYRO protein tyrosine kinase binding protein): Tyrobp<tm1Viv>/Tyrobp<tm1Viv> PMID:11927627
- Usp20 (ubiquitin specific peptidase 20): Usp20<em1Dalin>/Usp20<em1Dalin> PMID:30814308
- Ifng (interferon gamma): Ifng<tm1Ts>/Ifng<tm1Ts> PMID:7561104
- Tlr9 (toll-like receptor 9): Tlr9<M1Btlr>/Tlr9<M1Btlr> PMID:14993594; Tlr9<M2Btlr>/Tlr9<M2Btlr>
- Hcfc2 (host cell factor C2): Hcfc2<fkls>/Hcfc2<fkls> PMID:28970238
- Zbp1 (Z-DNA binding protein 1): Zbp1<tm1.1Jreh>/Zbp1<tm1.1Jreh> PMID:28716805
- Il36g (interleukin 36G): Il36g<tm1Lex>/Il36g<tm1Lex> PMID:31578266
- Jak3 (Janus kinase 3): Jak3<m1Btlr>/Jak3<m1Btlr>
- Tlr3 (toll-like receptor 3): Tlr3<tm1Flv>/Tlr3<tm1Flv> PMID:14993594
- Dtnbp1 (dystrobrevin binding protein 1): Dtnbp1<sdy-Btlr>/Dtnbp1<sdy-Btlr>
- Irf1 (interferon regulatory factor 1): Irf1<M1Btlr>/Irf1<M1Btlr>; Irf1<M1Btlr>/Irf1<+>
- Cgas (cyclic GMP-AMP synthase): Cgas<tm1a(EUCOMM)Hmgu>/Cgas<tm1a(EUCOMM)Hmgu> PMID:23989956; Cgas<tm1d(EUCOMM)Hmgu>/Cgas<tm1d(EUCOMM)Hmgu> PMID:24284630
- Stat1 (signal transducer and activator of transcription 1): Stat1<tm1Rds>/Stat1<tm1Rds> PMID:11390995; Stat1<tm1Dlv>/Stat1<tm1Dlv> PMID:11390995; Stat1<m1Btlr>/Stat1<m1Btlr> PMID:16688530; 1 more
- Plcg2 (phospholipase C, gamma 2): Plcg2<tm1Jni>/Plcg2<tm1Jni> PMID:16002670
- Tap1 (transporter 1, ATP-binding cassette, sub-family B (MDR/TAP)): Tap1<m2Btlr>/Tap1<m2Btlr>
- Ifne (interferon epsilon): Ifne<tm1.2Pjh>/Ifne<tm1.2Pjh> PMID:23449591
- Pycard (PYD and CARD domain containing): Pycard<tm1Flv>/Pycard<tm1Flv> PMID:20351692
- Tyk2 (tyrosine kinase 2): Tyk2<tm1Biat>/Tyk2<tm1Biat> PMID:16148148
- Ticam1 (TIR domain containing adaptor molecule 1): Ticam1<Lps2>/Ticam1<Lps2> PMID:12872135
- Kcnj8 (potassium inwardly-rectifying channel, subfamily J, member 8): Kcnj8<mydy>/Kcnj8<mydy> PMID:18026101
- Zcchc3 (zinc finger, CCHC domain containing 3): Zcchc3<em1Hbsh>/Zcchc3<em1Hbsh> PMID:30135424
- Ap3b1 (adaptor-related protein complex 3, beta 1 subunit): Ap3b1<m1Btlr>/Ap3b1<m1Btlr>
- Dicer1 (dicer 1, ribonuclease type III): Dicer1<Gt(RRF266)Byg>/Dicer1<Gt(RRF266)Byg> PMID:17613256
- Eif2ak4 (eukaryotic translation initiation factor 2 alpha kinase 4): Eif2ak4<m1Btlr>/Eif2ak4<m1Btlr>
- Il12a (interleukin 12a): Il12a<m1Btlr>/Il12a<m1Btlr>
- Klra8 (killer cell lectin-like receptor, subfamily A, member 8): Klra8<Cmv1-del>/Klra8<Cmv1-s> PMID:11326273
- Flt3 (FMS-like tyrosine kinase 3): Flt3<m1Btlr>/Flt3<m1Btlr> PMID:16688530
- Hps5 (HPS5, biogenesis of lysosomal organelles complex 2 subunit 2): Hps5<ru2-Btlr>/Hps5<ru2-Btlr>

Further genes annotated to more specific terms (4):
Msr1, Slfn2, Diaph1, Il15

Identifier: MP:0020916
Parent terms: is a increased susceptibility to viral infection; is a abnormal susceptibility to Herpesvirales infection
Child terms with annotated genes: increased susceptibility to Herpesvirales infection induced morbidity/mortality (25)
